cell cycle phase transition (GO:0044770)
Drosophila melanogaster, FlyEnrichr library GO Biological Process GeneRIF

Set type: genes linked to the term through PubMed papers that mention both

Genes (16):
- 192347
- asl (asterless)
- ban
- CalpA (Calpain-A)
- Cdk1 (Cyclin-dependent kinase 1)
- CycB3 (Cyclin B3)
- dap (dacapo)
- Dcr-1 (Dicer-1)
- elg1 (enhanced level of genomic instability 1)
- foxo (forkhead box, sub-group O)
- mir-7 (mir-7 stem loop)
- numb (numb)
- p115 (p115)
- pon (partner of numb)
- Rab11 (Rab11)
- tws (twins)
